Compound: PD242481
Species: Homo sapiens
Database: Probes & Drugs

Targets (8):
- PHKA2 (phosphorylase kinase regulatory subunit alpha 2): biochemical pActivity 4.8
- RAB9A (RAB9A, member RAS oncogene family): biochemical pActivity 5.8
- SMN1 (survival of motor neuron 1, telomeric): biochemical pActivity 5.4
- NPC1 (NPC intracellular cholesterol transporter 1): biochemical pActivity 5.25
- PKM (pyruvate kinase M1/2): biochemical pActivity 4.85
- MAOB (monoamine oxidase B): cellular pActivity 5.3
- ADORA2A (adenosine A2a receptor): cellular pActivity 5.57
- RORC (RAR related orphan receptor C): biochemical pActivity 5.15
